hereditary spherocytosis
Mus musculus, Alliance of Genome Resources disease annotations

A congenital hemolytic anemia characterized by the production of red blood cells with a sphere shape, rather than the normal biconcave disk shape.

Identifier: DOID:12971
Synonyms: acholuric jaundice; chronic acholuric jaundice; congenital hemolytic jaundice; congenital spherocytic hemolytic anemia; congenital spherocytosis; Debrie's familial haemolytic disease
Parent terms: is a obstructive jaundice; is a congenital hemolytic anemia
Child terms with annotated genes: hereditary spherocytosis type 1 (4); hereditary spherocytosis type 2 (1); hereditary spherocytosis type 3 (1); hereditary spherocytosis type 4 (1); hereditary spherocytosis type 5 (1)
Evidence codes: IEA electronic annotation; TAS traceable author statement

Associated genes (15):
- Ank1 (ankyrin 1, erythroid): implicated via orthology, IEA based on ANK1 (Hsa)
- Epb42 (erythrocyte membrane protein band 4.2): implicated via orthology, IEA based on EPB42 (Hsa)
- Klf1 (Kruppel-like transcription factor 1 (erythroid)): implicated, TAS (Klf1<Nan>) PMID:19409822
- Slc4a1 (solute carrier family 4 (anion exchanger), member 1): implicated via orthology, IEA based on BOR1 (Sce), SLC4A1 (Hsa)
- Slc4a10 (solute carrier family 4, sodium bicarbonate cotransporter-like, member 10): implicated via orthology, IEA based on BOR1 (Sce)
- Slc4a11 (solute carrier family 4, sodium bicarbonate transporter-like, member 11): implicated via orthology, IEA based on BOR1 (Sce)
- Slc4a2 (solute carrier family 4 (anion exchanger), member 2): implicated via orthology, IEA based on BOR1 (Sce)
- Slc4a3 (solute carrier family 4 (anion exchanger), member 3): implicated via orthology, IEA based on BOR1 (Sce)
- Slc4a4 (solute carrier family 4 (anion exchanger), member 4): implicated via orthology, IEA based on BOR1 (Sce)
- Slc4a5 (solute carrier family 4, sodium bicarbonate cotransporter, member 5): implicated via orthology, IEA based on BOR1 (Sce)
- Slc4a7 (solute carrier family 4, sodium bicarbonate cotransporter, member 7): implicated via orthology, IEA based on BOR1 (Sce)
- Slc4a8 (solute carrier family 4 (anion exchanger), member 8): implicated via orthology, IEA based on BOR1 (Sce)
- Slc4a9 (solute carrier family 4, sodium bicarbonate cotransporter, member 9): implicated via orthology, IEA based on BOR1 (Sce)
- Spta1 (spectrin alpha, erythrocytic 1): implicated via orthology, IEA based on SPTA1 (Hsa)
- Sptb (spectrin beta, erythrocytic): implicated via orthology, IEA based on SPTB (Hsa), sptb (Dre) | marker via orthology, IEA based on SPTB (Hsa)

Further genes annotated to more specific terms (1):
- Add2 (adducin 2)
